ZNF846 (zinc finger protein 846)
Homo sapiens, ChEA3 tissue library, hematopoietic

Content: genes co-expressed with the factor in samples of this tissue

Co-expressed genes (300):
ACSM5P1, RPS3AP34, CSRNP2, MYL6P4, EI24P2, RPS3AP35, COQ3, RBM23, SCX, SRP72, BCAP29, RP11-561N12.1, PGBD3, DTX4, ZNF821, LL22NC03-22A12.9, CRHR2, WAC, RP11-89K11.1, CEP135, RP11-1017G21.3, CHRNA4, RP11-271C24.3, SUPT20HL1, PFN1P12,
DNAJC5B, HAPSTR1, RP11-15G8.1, RPS3AP53, VPS13A, HMGB1P14, AC013286.1, MYL6P3, TRIM11, CSTF1, CRIPTOP7, PSME2, TIMM10, ZCCHC9, RP11-49K24.6, NGEF, NPAP1P2, TMX1, RP11-382N13.1, FAM162A, DENND3, RSU1, MRPL37, MOV10L1, ARMC2,
RAB26, HMOX2, FABP5P12, CTXND1, TBC1D20, ITIH1, APBA3, NPHP1, OR4D1, CFAP20DC, OR52V1P, HTR3B, UCN3, FSTL3, SLC2A7, GRM6, RP11-119J18.1, MLIP, TMEM128, TNNT2, CFAP74, ZDHHC2, SHC1P2, FMO9P, SERPINI2,
STAC2, WHAMMP2, CD209, PBX2P1, ABCC6, RP4-781L3.1, CSPP1, KIF18BP1, FKBP3, ZFP42, SERF1A, RPL21P24, RP11-667M19.9, PDE4C, DSG3, MOCOS, RP11-29O13.1, RC3H1, UBE2L2, TCEANC, FFAR1, RP11-241I20.5, UPK3BL1, SCN3B, C3orf70,
SEMA3B, NDUFB4, HMGN2P46, RP11-489M13.1, RP11-1084A12.1, KIF19, CHRNA3, FLJ42102, GTF2IRD1, PSMD11, RP11-2I17.1, DNAJC22, PSMB1, CTD-2552B11.3, STX1B, DNAJB13, P2RX5-TAX1BP3, HTR1D, RP1-52D1.1, DDX25, POLR2I, BOLL, UBE2Q2, CA6, CNOT9,
AC104389.32, CHKA, RPL21P133, MBD4, PCDHGB8P, MMAB, RP11-177C12.4, CNTLN, AP000354.2, RPS3AP40, IL21R, BEND2, ARPIN, NAT16, KDM8, POMK, TMPRSS3, IGSF1, NAA38, RPL36AP10, AACS, XDH, TUFMP1, ZNF843, ENTPD3,
RPL23AP71, CBFA2T2, WBP4, BCAS4, C2orf80, RPS3AP41, RP3-399J4.1, UBE2L3, CEP55, LGI1, ACTR3BP3, ENOX2, COX20P1, DIPK2B, CIR1P3, RPL9P2, RPS3AP50, C4orf17, PRELID2, USHBP1, VWA5B1, SAP18, GTPBP3, NAP1L6P, ABHD10,
NMT2, AC093166.1, FBXO27, RP11-231P20.2, SAMD5, GRM7, BHMT2, TCF23, SULT2A1, RP11-283C24.2, FRG2, SH2D3A, ACBD7, SLC7A14, MOGAT3, RBM14, ARMC12, GGT6, GSG1, EDA, TSLIG3C, TRIM16L, RPL15P21, VSTM4, ODAPH,
RP11-209M4.1, QRICH1, SLC1A2, RPL13AP23, KIF27, LRMDA, PRR27, COX17, TRAV33, TYRO3, FADS6, CYP3A43, MORN3, TACC2, TINAGL1, IQANK1, GPHN, GALNT16, SLC52A1, RFPL4A, RPS2P45, HAMP, ATIC, NHP2P2, TMEM239,
CHST6, GALNT9, PLA2G4C, METTL2B, RPS3AP14, MOCS3, CPT1C, ZSCAN22, IGHVII-23-1, ZNF500, RP11-345J4.5, KCNJ11, RP11-58E21.1, RP11-274E7.2, BEAN1, SLC9B1, HMGB1P13, FITM2, DDX3P3, GLB1L3, C5AR2, ZNF826P, CATSPERB, MAST1, BZW1P2,
ALOX15, RSRC1, CYP2B6, DRAXIN, RP11-479F13.1, TRAPPC5, RPL21P39, SYNPO2L, DCAF4, PRSS27, C2CD4A, CIRSR, ZNF738, HAP1, C2orf92, DUSP28, PROSER3, MAPK13, MYT1L, ZNF519, PAK3, ITGA10, MCMDC2, EPN1, CDH18,
TMEM130, EMC3-AS1, CCDC40, DACT3, LEP, KRTAP9-6, ERN2, GPR155, SLC34A2, IAPP, PPP1R13L, SCN2B, PPP1R3G, HERC2P8, BMPR1A, HSPA4L, TJAP1, HNRNPA1P3, MYH7B, CAPN10, AIPL1, AC073065.3, RP11-286N22.8, UBE2L4, RBFOX3
